# oocyte maturation

Organism: Homo sapiens
Source: Gene Ontology annotations
Aspect: biological process
Evidence codes: IBA biological aspect of ancestor; IEA electronic annotation; IMP mutant phenotype; ISS sequence or structural similarity; NAS non-traceable author statement

A developmental process, independent of morphogenetic (shape) change, that is required for an oocyte to attain its fully functional state. Oocyte maturation commences after reinitiation of meiosis commonly starting with germinal vesicle breakdown, and continues up to the second meiotic arrest prior to fertilization.

Genes annotated directly (12):
- ANG (angiogenin): involved in, NAS PMID:11438326
- EREG (epiregulin): involved in, ISS; IEA
- MOS (MOS proto-oncogene, serine/threonine kinase): involved in, IMP PMID:34779126; IMP PMID:34997960; IMP PMID:35670744
- OOSP2 (oocyte secreted protein 2): involved in, IMP PMID:36042231
- PABPC1L (poly(A) binding protein cytoplasmic 1 like): involved in, IMP PMID:37052235; IBA; IEA
- RAB24 (RAB24, member RAS oncogene family): involved in, ISS; IEA
- TUBB8 (tubulin beta 8 class VIII): involved in, IMP PMID:26789871
- TUT4 (terminal uridylyl transferase 4): involved in, ISS
- TUT7 (terminal uridylyl transferase 7): involved in, ISS
- YTHDF2 (YTH N6-methyladenosine RNA binding protein F2): involved in, ISS; IEA
- ZAR1 (zygote arrest 1): involved in, ISS; IBA; ISS PMID:31598710; ISS (part of negative regulation of translation; part of mRNA stabilization) PMID:36264786
- ZAR1L (zygote arrest 1 like): involved in, ISS; IBA; IEA

Genes annotated directly: involved in, IEA (5):
- CCNB1 (cyclin B1)
- PABPC4L (poly(A) binding protein cytoplasmic 4 like)
- PDE3A (phosphodiesterase 3A)
- WASHC5 (WASH complex subunit 5)
- RXFP2 (relaxin family peptide receptor 2)

Further genes annotated to more specific terms (5):
EDN1, EDNRA, LSM14B, NPPC, NPR2

Identifier: GO:0001556
Parent terms: is a developmental process involved in reproduction; is a cell maturation; part of oocyte development
Child terms with annotated genes: meiotic cell cycle process involved in oocyte maturation (5)
